cell-substrate junction assembly
Canis lupus familiaris, Gene Ontology annotations

The aggregation, arrangement and bonding together of a set of components to form a junction between a cell and its substrate.

Identifier: GO:0007044
Parent terms: is a cell junction assembly; is a cell-substrate junction organization
Child terms with annotated genes: hemidesmosome assembly (5); focal adhesion assembly (11)
Aspect: biological process
Evidence codes: IBA biological aspect of ancestor; IEA electronic annotation

Genes annotated directly (1):
- FN1 (fibronectin 1): involved in, IBA; IEA

Further genes annotated to more specific terms (16):
- ACTN2 (actinin alpha 2)
- ACTN3 (actinin alpha 3)
- CDH11 (cadherin 11)
- COL17A1 (collagen type XVII alpha 1 chain)
- CORO2B (coronin 2B)
- CTTN (cortactin)
- DST (dystonin)
- FERMT2 (FERM domain containing kindlin 2)
- ITGB4 (integrin subunit beta 4)
- LAMC1 (laminin subunit gamma 1)
- PIP5K1A (phosphatidylinositol-4-phosphate 5-kinase type 1 alpha)
- PLEC (plectin)
- RCC2 (regulator of chromosome condensation 2)
- RHOD (ras homolog family member D)
- TAOK2 (TAO kinase 2)
- WHAMM (WASP homolog associated with actin, golgi membranes and microtubules)
